SNX12 (Homo sapiens): relations recorded in MSigDB transcription factor motif sets

SNX12 has its expression controlled by AHR; CEBPA; ELK1; HIF1A; MAFG; MAZ; NRF1; PAX4; POU2F1; SMAD1; SMAD4.